Organism: Gallus gallus
Source: Gene Ontology annotations
Aspect: molecular function
Evidence codes: IBA biological aspect of ancestor; IEA electronic annotation

Genes annotated directly (2):
- GYG1: enables, IEA
- GYG2: enables, IEA; IBA

GO term: glycogenin glucosyltransferase activity
Catalysis of the reaction: UDP-glucose + glycogenin = UDP + glucosylglycogenin. This first reaction is a self glucosylation. Further UDP-glucose goups are added to the [1,4-alpha-D-glucosyl](n) group of glycogenin until a length of about 5-13 residues.
Identifier: GO:0008466
Synonyms: 1,4alpha-glucan-protein synthase (UDP-forming) activity; alpha-1,4-glucan-protein synthase (UDP-forming) activity
Parent terms: is a UDP-glucosyltransferase activity
